# positive regulation of mast cell cytokine production (GO:0032765)

Organism: Rattus norvegicus
Source: miEAA, GO Annotations indirect mature

microRNAs (2):
- rno-miR-193b-3p
- rno-miR-542-3p
